Organism: Homo sapiens
Source: Alliance of Genome Resources disease annotations
Evidence codes: IAGP association of genotype and phenotype; IEA electronic annotation; IEP expression pattern

Associated genes (9):
- TCN2 (transcobalamin 2): marker, IEP PMID:3574578
- TSLP (thymic stromal lymphopoietin): implicated via orthology, IEA based on Tslp (Mmu)
- CD86 (CD86 molecule): marker, IEP PMID:23840845
- TNF (tumor necrosis factor): marker, IEP PMID:19860001
- IFNL3 (interferon lambda 3): implicated, IAGP PMID:24293567
- CXCL10 (C-X-C motif chemokine ligand 10): marker, IEP PMID:18775023
- ABCB1 (ATP binding cassette subfamily B member 1): implicated, IAGP PMID:28453396
- FCGR3A (Fc gamma receptor IIIa): implicated, IAGP PMID:21538321
- IFNL4 (interferon lambda 4 (gene/pseudogene)): implicated, IAGP PMID:24293567

Disease: cryoglobulinemia
A hypersensitivity reaction type IV disease that involves large amounts of cryoglobulins in the blood which become thick or gel-like in cold temperatures.
Identifier: DOID:2917
Synonyms: cryoglobulinemias; cryoimmunoglobulinaemia
Parent terms: is a hypersensitivity reaction type IV disease; is a vascular hemostatic disease; is a Paraproteinemias
